# inhibitory postsynaptic potential

Organism: Danio rerio
Source: ZFIN single-gene phenotypes, by affected structure or process
Aspect: biological process

A process that causes a temporary decrease in postsynaptic membrane potential due to the flow of negatively charged ions into the postsynaptic cell. The flow of ions that causes an IPSP is an inhibitory postsynaptic current (IPSC) and makes it more difficult for the neuron to fire an action potential.

Genes whose perturbation gives this phenotype (1):
- slc6a9 (solute carrier family 6 member 9): (process quality) slc6a9<te301/te301> ZDB-PUB-080826-34

Identifier: GO:0060080
Synonyms: regulation of inhibitory post-synaptic membrane potential
Parent terms: is a regulation of postsynaptic membrane potential; part of chemical synaptic transmission, postsynaptic
